Organism: Rattus norvegicus
Source: Gene Ontology annotations
Aspect: cellular component
Evidence codes: IBA biological aspect of ancestor; IDA direct assay; IEA electronic annotation; ISO sequence orthology; TAS traceable author statement

Genes annotated directly (12):
- Ank3 (ankyrin 3): located in, IDA PMID:11171381; TAS PMID:21223964
- Dag1 (dystroglycan 1): located in, IDA PMID:10531619
- Dmd (dystrophin): located in, IEA; ISO
- Flnc (filamin C): located in, TAS PMID:21223964
- Ilk (integrin-linked kinase): located in, IDA PMID:16170337
- Krt19 (keratin 19): located in, IEA; ISO
- Krt8 (keratin 8): located in, IDA PMID:15247274
- Plec (plectin): located in, TAS PMID:21223964
- Sdc4 (syndecan 4): located in, IDA PMID:12209563
- Smpx (small muscle protein, X-linked): is active in, IBA | located in, ISO
- Svil (supervillin): located in, IEA; ISO
- Synm (synemin): is active in, IBA | located in, ISO

Genes annotated directly: located in, ISO (9):
- Ahnak (AHNAK nucleoprotein)
- Trpc1 (transient receptor potential cation channel, subfamily C, member 1)
- Ank2 (ankyrin 2)
- Homer1 (homer scaffold protein 1)
- Vcl (vinculin)
- Ahnak2 (AHNAK nucleoprotein 2)
- Pgm5 (phosphoglucomutase 5)
- Fxr1 (FMR1 autosomal homolog 1)
- Cmya5 (cardiomyopathy associated 5)

GO term: costamere
Regular periodic sub membranous arrays of vinculin in skeletal and cardiac muscle cells, these arrays link Z-discs to the sarcolemma and are associated with links to extracellular matrix.
Identifier: GO:0043034
Parent terms: is a cellular anatomical structure; part of myofibril
